# Skeletal muscle - Skeletal myocytes (cell type enriched in tissue)

Organism: Homo sapiens
Source: Human Protein Atlas

Genes (372):
AAMDC, ABCB4, ABCC12, ACADM, ACADSB, ACAT1, ACSL6, ACTA1, ACTN2, ACTN3, AGL, AGMAT, AK1, AKTIP, ALDH4A1, ALDH5A1, ALKBH7, AMOT, AMPD1, ANK1, ANKH, ANO5, AOPEP, APOBEC2, APOL5,
AQP4, ARHGEF4, ARHGEF6, ASB10, ASB11, ASB14, ASB15, ASB18, ASB4, ATP13A5, ATP1B4, ATP2A1, ATP2A2, ATP2B2, ATP5F1A, ATP5F1B, ATP5MC3, ATP8A1, ATPAF1, BCL2, BDH1, BTBD6, BZW2, C10orf67, C10orf71,
C12orf75, C14orf180, C3orf18, C4orf54, CA14, CA3, CACNA1S, CALML6, CAMK2A, CAMK2G, CAPN3, CASQ1, CAV3, CAVIN4, CCDC141, CCDC28B, CCDC63, CD38, CEP85, CFAP95, CFL2, CIROZ, CKM, CLCN1, CLEC2L,
CLIC5, CLYBL, CMBL, CNNM4, COQ10A, COX6A2, COX7A1, COX8A, COXFA4, CPEB3, CRAT, CSRP3, CTNNA3, CTXN3, CUTC, DECR1, DENND1B, DENND2C, DHRS7C, DOK5, DTNA, DTWD2, DUSP26, DUSP28, DYRK1B,
E2F8, ECH1, ECHS1, ENO3, EPDR1, ESRRB, ESRRG, EXOC6, EXTL1, EYA1, FAM217B, FAM78A, FBP2, FBXO40, FHL1, FITM1, FKBP3, FNDC5, FSD2, FXYD4, FYCO1, GADL1, GAPDH, GAS2, GAS2L2,
GBX1, GOT2, GPD1L, GPT, GPT2, GREM2, GRIP2, GSDMC, GYS1, HADH, HCFC1R1, HCN1, HDAC11, HIBADH, HIBCH, HOMER2, HS3ST5, HSPB6, IDH2, IDO1, IL17D, INHBE, INPP5J, ITGB1BP2, ITGB6,
JPH2, KBTBD12, KBTBD13, KCNA7, KCNJ12, KCNN2, KCNS3, KIF13A, KLHDC3, KLHL31, KLHL33, KLHL34, KREMEN1, KRT31, LAPTM4B, LDAF1, LDB3, LGI1, LMCD1, LMO1, LMOD2, LMOD3, LRRC14B, LRRC20, LRRC30,
LRRC39, LSMEM1, LSMEM2, MAP6D1, MB, MDH1, MEF2C, MGST3, MIA2, MKRN2OS, MLF1, MPP7, MS4A8, MSS51, MYADML2, MYBPC1, MYBPC2, MYH1, MYH13, MYH2, MYH4, MYH7, MYH7B, MYL1, MYL11,
MYL12A, MYL2, MYL3, MYL6B, MYLK3, MYOM1, MYOM2, MYOM3, MYOT, MYOZ1, MYOZ2, MYOZ3, MYPN, NDUFA1, NDUFA9, NDUFB10, NDUFB3, NDUFC1, NDUFS1, NEDD1, NEK10, NFIX, NIPAL1, NIPSNAP3B, NKAIN1,
NKAIN2, NMNAT3, NMRK2, NNT, NPHP1, NRAP, NREP, NRG4, NT5C1A, OAZ2, ORAI1, P2RY1, PAIP2B, PAK1, PAQR4, PAQR9, PCBD2, PCCB, PDE4DIP, PDHB, PDK2, PDLIM2, PDLIM5, PDZRN3, PEBP4,
PERM1, PIP4K2B, PKIA, PKM, PLAAT1, PLCL1, PLN, PNPLA4, POLB, POTEE, POTEF, POTEJ, PPM1J, PPP1R14C, PPP1R1C, PPP1R3A, PPP1R3B, PPP1R3C, PPP2R3A, PPP3CB, PRKCQ, PRSS50, PTP4A3, PWWP3B, PYGM,
RAB26, RASD2, RASGRP3, RAVER2, RCSD1, RD3L, RFLNA, RGN, RHOBTB1, RITA1, RNF144B, RPL3L, RSPO3, RTN2, RXRG, SAMD4A, SATB1, SBK1, SCGB1D2, SCN2B, SCRN3, SEMA6C, SEMA6D, SGCG, SHISA4,
SIRT2, SLC20A2, SLC25A12, SLC25A4, SLC26A9, SLC28A1, SLC36A2, SLC38A3, SLC41A1, SLCO5A1, SLN, SMCO1, SMIM30, SMIM32, SMPX, SMTNL1, SMYD1, STAU2, STBD1, SUCLA2, SUGCT, SYNM, SYNPO2L, TAL2, TCAIM,
TCAP, TCEA3, TECR, TECRL, TLCD3B, TM6SF1, TMCC2, TMEM108, TMEM143, TMEM182, TMEM38A, TMEM52, TMOD4, TNKS2, TNNC1, TNNC2, TNNI1, TNNI2, TNNI3, TNNT1, TNNT3, TP53INP2, TPM1, TPM2, TPM3,
TRAK1, TRBV24-1, TRBV25-1, TRDN, TRIM7, TXLNB, TYRP1, UBE2D4, UNC13C, UPK3A, UQCRQ, VDAC3, VGLL2, VIPR2, VWA7, WDR62, WSCD1, XIRP2, YIPF7, ZCWPW2, ZNF853, ZNRF1
